Transcription factor: NANOG (Nanog homeobox)
Species: Homo sapiens
Database: ChEA3 tissue library, cervix
Content: genes co-expressed with the factor in samples of this tissue

Co-expressed genes (300):
MORN3, HIF3A, CSF2RA, ZNF688, TRMT9B, SCRG1, CRPPA, NEK5, CABYR, FBXO48, RP11-354K4.1, HEPACAM, SHOX, ZNF280B, RP11-38O23.4, ZNF414, RBFOX3, FRMPD1, ZNF660, SLC29A4, PTGIR, BTBD9, VRK3, CCR4, RP11-217O12.1,
AC010287.1, HS3ST3B1, RHD, CRB1, KIN, ANKS4B, RP11-451G4.2, AICDA, AP1M1, TPH1, ZNF844, NT5DC3, DAW1, CTD-2245F17.3, EFCAB11, RSRC1, ZNF570, DPPA4, CELF4, PCDH9, RP11-15G8.1, RRN3P3, COMP, ARID3A, RP11-44M6.3,
TLCD2, EYA1, RSPH10B2, ELAPOR1, CTSW, PEAK3, RP11-154D6.2, RP4-569D19.5, SCYL3, PDE11A, RPS6KA6, GPALPP1, C16orf54, GPR83, CACNA1D, NEUROD1, PARD6B, GSDMA, RSKR, IZUMO2, NOS1, MARVELD3, LRRC74B, LIN52, KCNJ3,
IL12RB1, RPSAP48, ZNG1C, DPP6, DISP2, C3orf70, KLLN, MMACHC, MARVELD2, BTBD7P1, ZNF333, TRPM8, CNKSR2, SGSM1, BEND2, SLC3A1, SLC36A3, KCNMB1, MYCBPAP, ZNF483, ICAM2, GPLD1, MOBP, ITPRIPL1, MS4A10,
TRIM38, SLC15A1, RND1, PODNL1, AC000367.1, SPMIP5, ATP8A2, FKBP9P1, FAM124A, ZBTB3, RP11-339B9.1, VWA5B1, NIFKP4, MOGAT3, CEBPZOS, CTC-479C5.12, DACT3, LY9, ANKS1B, SYT14, STAG2, CACNA1A, MIR9-1HG, B3GAT2, RP5-994D16.11,
GPM6B, PPARA, DNMT3A, SPATA17, SLCO1A2, RPL21P135, SARDH, SLC41A2, ICA1L, RBM23, RSPH10B, TIPE1, KLHDC1, RAD52, CD33, AP005901.1, RAB12, NEDD9, CNDP1, STRIP2, CCDC198, AC004062.2, AC005255.6, BMP15, KRTAP9-9,
OR2AJ1, OR2M1P, OR4D10, OR52S1P, OR52Z1, OR5AS1, OR6Y1, REG1CP, RP11-1081L13.5, RP11-432M8.20, RP11-736K12.1, RP11-74D3.2, RPL7AP72, AC005255.5, OR10D5P, PDE6B, OR13C4, RP11-503N18.5, AC079907.1, OR7E5P, OR8X1P, PPBPP1, RP1-276J11.3, RP11-453N3.7, RP11-757O6.7,
RP11-962G15.2, RP11-98H4.1, RP4-562D20.2, SNX3P1Y, YPEL5P3, ZNF114P1, RP11-688D15.2, OR2T5, AC112220.2, AC135999.2, CRYGEP, CTD-2020P22.1, CYP2C61P, EEF1A1P37, FAM166AP5, FGFR3P1, FTH1P14, GPN3P1, HAUS1P3, HNRNPDLP1, IGLC4, KRTAP10-9, KRTAP27-1, LARP7P1, LCE3B,
LCE6A, LRRC30, MAGEA13P, MAGEB4, MED28P5, MTND6P13, NIP7P1, OR10G7, OR10J8P, OR14A16, OR2AI1P, OR4A15, OR4A43P, OR4A9P, OR4C2P, OR4E2, OR51A3P, OR51G1, OR56A3, OR5BN2P, OR6C66P, OR6K2, OR6K3, OR6K5P, OR6R1P,
OR6U2P, PRAMEF9, PRSS58, RAC1P8, RP1-52J10.9, RP11-102D18.1, RP11-1082I11.2, RP11-109E12.4, RP11-111A24.1, RP11-134C1.1, RP11-163O19.1, RP11-169E6.3, RP11-219H23.2, RP11-279O22.1, RP11-347H15.1, RP11-357E16.1, RP11-366M4.8, RP11-432M8.21, RP11-448N11.1, RP11-476I15.6, RP11-552J9.6, RP11-56P9.4, RP11-598D12.1, RP11-632K21.7, RP11-701P16.3,
RP11-713P14.1, RP11-715G15.2, RP4-552O12.1, RP5-1136G13.1, SLC20A1P3, STARP1, TRIM60P16, USP17L12, USP17L19, WARS2P1, IGLV10-67, RP3-431P23.2, RP11-719N22.1, RP11-813N20.2, YWHAQP5, RP11-490D19.11, ABHD17AP9, AGGF1P4, AL050303.12, AP006288.1, BNIP3P6, CH17-184J24.5, CH17-60O17.4, EI24P1, ELL2P4,
FAM218BP, FTLP16, GSTA12P, GZMOP, HNRNPDP2, JCHAINP1, IGLVIV-53, IL25, KIR3DL1, KRTAP10-11, KRTAP8-1, MARK2P10, MRPL57P6, MS4A13, MTCO3P41, MTND4LP31, MTND4P18, NANOGP3, OR4A5, OR4A50P, OR4C13, OR4K5, OR4R2P, OR51N1P, OR52E1
